# Myofibroblasts-like cells, Eye

Organism: Homo sapiens
Source: singleCellBase
Tissue: Eye

Markers, PMID 32439707 (1):
TAGLN

Subtypes: Tm2 myofibroblasts-like
Papers: Molecular taxonomy of Human ocular outflow tissues defined by single-cell transcriptomics
